SWI6 (transcriptional regulator SWI6)
Saccharomyces cerevisiae, TFLink, small-scale evidence

Targets (2):
- REV7 (Rev7p): northern blot,reverse transcription pcr [Yeastract]; PMID 19150335, 24170807
- YNL190W (uncharacterized protein): quantitative reverse transcription pcr [Yeastract]; PMID 24170807, 24378717
